thoracic neuron
Drosophila melanogaster, Alliance of Genome Resources curated wild-type expression

Any neuron (FBbt:00005106) that has its soma located in some thoracic segment (FBbt:00000016).

Identifier: FBbt:00001983
Parent terms: is a neuron; part of embryonic nervous system of thorax; part of nervous system of embryonic/larval thorax
Child terms with annotated genes: prothoracic neuron (8); mesothoracic neuron (9); metathoracic neuron (7); les3 neuron (1); v'es3 neuron (1); adult doublesex TN1 (male) neuron (3); adult doublesex TN2 (male) neuron (2); leg taste bristle chemosensory neuron (45); mechanosensory neuron of leg chordotonal organ (9); adult leg stretch receptor neuron (1); larval thoracic lateral multidendritic neuron (3); adult pheromone-sensing neuron of leg (3); serotonergic thoracic neuron (4); larval thoracic NB5-6 primary interneuron (23); larval thoracic CCAP neuron (2)

Genes expressed here (1):
- FMRFa (FMRFamide): (larval stage, in situ reporter) PMID:8439413

Further genes annotated to more specific terms (90):
dimm, Ir47a, VGlut, Pal2, nan, Ir25a, Gyc89Da, cas, ppk23, Trpgamma, Ir76b, Ir7a, grh, Ir62a, mtt, Phm, nocte, SerT, Mad, Ir52a, Calx, Mip, sqz, nompC, ap,
shakB, Ir56b, ppk29, Gr43a, Dop1R1, zfh1, Gr32a, Ir52d, Gr61a, Ir67a, iav, Gr33a, Gr68a, RapGAP1, Gr64e, Trhn, Ir94h, Poxn, smid, kn, Gr58c, unc-4, pros, Gr64b, svp,
Ir52b, dsx, Pal1, ct, Gr66a, eya, klu, Gr5a, Ir56d, alka, stum, lbe, Gr28b, Ir52c, CCAP, ppk25, Burs, Gr22e, dac, amon, fru, sn, elav, Ir11a, ple,
Nplp1, Gr64c, nab, Ir56a, Ir94e, Ir20a, ChAT, Root, Ir60c, shot, rempA, Gr64f, Ir7c, Gr64a, Lk6
